# NR2E3 (nuclear receptor subfamily 2 group E member 3)

Organism: Homo sapiens
Source: ChEA3 tissue library, endocrine glands
Content: genes co-expressed with the factor in samples of this tissue

Co-expressed genes (300):
FAM238A, RP11-727A23.1, KRT73, ACR, HNRNPA1P57, HMGB3P20, RP11-401E5.2, DNAH8, RP11-17M15.2, DRC11L, GXYLT1P4, NBEAP3, FADS2B, IGLL1, RP11-402P6.13, TRGV5, RP11-686G8.1, MARK2P9, GLYCTK, KRT17P5, FAM86FP, OR1H1P, C1QTNF9, IGKV1D-33, CCL25,
CST13P, HLA-DRB6, OR10J1, LRRC74A, RP11-424E7.6, EQTN, TRGV8, IGKV1OR10-1, OR5BC1P, TUBA3GP, C18orf63, PASD1, SBK2, RP11-615I2.3, GJA8, AC066692.3, OR1N1, UBE2L4, RP11-496I2.4, RPL5P31, MED15P3, RP13-539F13.2, RP11-583F24.5, OR4C49P, AC009947.5,
DNM1P24, OR4F6, RP11-167N4.5, CTD-3187F8.7, ARL5AP2, FUCA1P1, PRAMENP, HMGN2P16, OR7H2P, AC011513.3, RP11-142I2.1, TMEM225, RPL17P45, RAC1P6, CYCSP53, DNM1P50, GOT2P5, RP11-349A22.2, IGLVIV-64, KHDC1L, MTCO3P20, SUMO2P2, DPPA3P1, RPL26P3, NBPF13P,
CTD-2008P7.7, IGHV3-75, CPNE6, RP11-341B24.3, MMD2, NEUROD6, AC007204.3, RP11-427G18.1, RP11-697E2.9, OR5M2P, NHERF4, AP000403.3, KRTAP5-3, FAM170A, CLUHP8, AMYP1, MCHR1, NFU1P1, ACOD1, RP4-614C10.4, RPL7AP25, OR6C66P, CTB-31N19.2, RP11-260A9.1, PRAMEF13,
RP11-78E6.1, OR5H15, OR13C1P, KRT18P45, MED15P5, EN1, LCN1, AC090505.5, HNRNPA1P19, IGLV3-12, ICE2P2, USP17L18, NPM1P11, ZDHHC20P1, RPS23P2, HNRNPKP1, IGKV1OR9-2, OR7E8P, HNRNPA1P60, IRX4, IGKV1OR2-1, FAM86LP, OR51A1P, RP11-321E2.7, OR4A6P,
OR52Y1P, OR7E110P, AC144838.2, RP11-640M9.4, MTCO2P20, NKX6-3, RP5-1119A7.11, MIPEPP2, LCN8, DNM1P32, RP11-430K21.2, RP11-321E2.9, RP11-321E2.8, RP11-536C10.20, RP11-515C16.1, POU4F2, CYP26C1, ARL6IP1P1, CH17-164J11.1, RPS26P43, RP11-14J16.1, AC073135.4, USP17L3, GUCA1A, NOBOX,
FAM238B, RP11-810P12.1, RP11-479F13.1, AC064853.3, PRAMEF14, SYCE3, USP17L1, GPR179, KHSRPP1, RP11-545G3.2, OR10J3, IGLV4-3, BTNL3, B3GAT3P1, RPL29P30, IL17REL, GAPDHP47, SCGB1A1, TBC1D3P3, IGLL3P, WIZP1, SLC37A4, MYO5BP1, ATP5MC1P8, C8A,
CTC-559E9.12, KRT17P4, RP13-254B10.1, ALG1L13P, RP11-295P22.2, PRSS51, ADAMTS8, CCNB2P1, OGFOD2, CH17-53B9.2, DMRTC1, RP11-119H12.3, SLC25A6P3, COX6CP16, TMC3, OR2A42, RP11-388M20.7, OR13D3P, AC004893.10, THAP12P4, KRT17P7, RP11-428J1.2, CTD-2266L18.1, HMGB3P21, RPL36AP45,
FAM197Y7, AL121578.7, SPHKAP, KCNK16, CTB-167G5.3, DUSP13B, CA7, C5orf58, USP17L17, SLC4A1APP1, TREML3P, ZBTB32, MRGPRX3, RP11-551L14.7, USP17L15, CREB3L3, PMS2P6, OR6C74, AC000095.12, UBQLNL, APOC4-APOC2, AMZ1, RP11-113D6.10, OR13D1, CCL4L2,
C9orf50, SCDP1, TMEM132C, DUX4L18, NEFHP1, RP11-15H20.8, SPDYE7P, GPRC5D, NODAL, OLIG3, RP11-411B10.4, ASXL3, CHRNB2, RP11-529J17.3, DPPA3P2, RPL6P12, C16orf82, FNDC8, RP11-453E17.3, RP11-411B10.5, ZSWIM3, RP11-266K4.1, STRIP1, EEF2KMT, SPATA31F3,
PHB1P20, RXFP3, UCHL3, RP11-1099M24.8, OR2A1, AANAT, CLCN1, MBL1P, SULT1A2, MRLN, DNAJB13, RP11-490K7.4, HPX, KLK8, RP11-153M7.1, MRPL46, AC130360.7, RP11-756A22.7, BMS1P4, PROKR1, DDN, CXorf51B, RP11-794P6.2, PPP1R2B, RP11-84A14.6,
CCDC179, RNY4P13, SAA2-SAA4, ANKRD62P1, BMS1P3, NBPF5P, BP-2171C21.2, RP11-382B18.5, ADAM7, BMS1P21, CALML3, UGT2B17, RP11-402G3.3, CTD-2547E10.6, RP11-249L12.1, TEX21P, RP11-343C2.7, MRPL35P3, RP5-937E21.8, HSFY2, RP11-402G3.5, RP11-403I13.4, TRBV27, XXBAC-BPG32J3.20, RP3-465N24.5
